Organism: Homo sapiens
Source: GTRD 20.06 (part 5 of 6)
Method: at least one ChIP-seq meta-cluster of the factor in the promoter, -1000 to +100 bp from the transcription start site

Bound genes, continued:
MIR4672 ZFP69B AL355297.2 CSDC2 FHL3 FBXW8 SMIM24 DAG1 KCNH2 DHX38 ENSG00000279605 AC064805.1 ENSG00000280035 BSPRY PPIA RBM48 TUFM HNRNPH3 ZBTB41 RPL26 RAB20 TRAJ7 REM1 SCN3A SRSF9
LINC00869 ITGB1BP2 LINC02739 MESP1 ZNF8-ERVK3-1 MIR3681HG ATP6V1C2 ENSG00000261427 ISOC2 DIS3L UBOX5-AS1 FICD RN7SL306P NDC1 FLYWCH1 KCNB1 PSPC1 NUDT16L1 KDM3A PLK2 FSTL3 CLPP MTG2 EPG5 RNF213
AC022007.1 JADE2 ENSG00000217643 NR3C2 CRTC3 SNTB1 MYD88 KRTAP12-5P JARID2 UNC93B1 ENSG00000263020 YPEL2 NR4A2 CCDC163 CRLF1 KBTBD6-DT NACA EXOC8 NUTM2A-AS1 ZBTB26 TICAM1 LOC105378289 DGKD PSENEN GPS2
ENSG00000229101 PFDN1 HCFC1-AS1 VPS4A ARMC8 NAPSB TKTL1 ENSG00000270332 ENSG00000229048 ENSG00000253186 SNORA26 MKKS PSMC5 GSPT1 SNORD24 EIF4E ENSG00000272556 CDCA2 MAF1 PLK1 GCLC MRPL35 BANK1 SPCS3-AS1 AC016027.3
SERF2 DHRS4 SLC9B2 SEPTIN7P2 LDLRAD4 HIGD2B ENSG00000254554 GORAB-AS1 SLA HDAC9 PARVG WDR13 DOCK7-DT RALGAPA1 FO704657.1 RPL4 ST8SIA5 AP002433.1 ABCD1 CDC37 TBX4 LENG9 WDFY1 AC092810.3 ENSG00000265257
GPANK1 BEST3 TNIP2 KCNC3 AKAP11 MMP24OS FAM135A ENSG00000259084 BIRC2 CHRNA6 SUCLA2-AS1 FBXW9 ENSG00000280991 SLC43A1 RNF19A TOPBP1 USP3-AS1 PGBD1 EIF5A2 TPCN2 ZNF608 OSGEPL1-AS1 HNRNPA3P16 FTSJ3 HEMK2
AL356414.1 CCND3 GEMIN8 ENSG00000280239 SECISBP2L NMT1 TIMP1 MRPS34 HEXIM1 BUB3 C1orf174 LILRA2 TUNAR MDK ENSG00000211676 CCNE1 ANKRD29 DAB2IP ENSG00000283321 DENND1A SEC61A1 KRT17 MMP25 ENSG00000261725 STX11
CTNNA2 EPHA4 ENSG00000268061 ENSG00000229970 TMC6 ENSG00000165121 PPT2 RPL6P25 ENSG00000264300 PKP3 ENSG00000255663 AL591845.1 SPRTN MAP4K3 GPAA1 RPL36A CFAP418 OFD1 PRR5L AC006449.2 PRELID1 SEC24D DIABLO UBE2A AC004771.4
AC064801.1 LTBP4 C8orf33 TTC23 ENSG00000278822 ZNF674 LOC105372558 SNORD55 CCT6P1 AVIL A1BG TBX1 CEP85L AUTS2 DNAAF4-CCPG1 ENSG00000230138 TPI1 VHL HIPK3 MIR1284 LAP3 NUP62 ZNF521 AL731577.1 NDUFC2-KCTD14
ZNF563 PTPRJ ENSG00000260475 TTC3 ARHGAP4 SNAPC2 LOC124904701 LINC01970 MRE11 LINC01993 TMEM116 LARGE1 NSD2 AC008115.1 CD24 ENSG00000251445 EIF1AX SLC35F6 MTCO2P32 CREM STYX IPO4 AC019118.2 SYNJ2BP CARMIL1
SUGT1P4-STRA6LP-CCDC180 ENSG00000222439 ENSG00000152926 TPP2 NUDT16 LINC02541 WNT2B SRRM5 GYG1 ENSG00000279879 FBXO16 ZNF280C MARF1 ATP5MC2 TRAM1 SCAND3-AS1 ABCC5 TONSL TRBV13 ALOX5 CFAP97D1 ABHD17A SNX2P1 AC026803.2 MAP2
ENTREP1 IGKV2D-30 KLHL2 VTRNA2-1 DRAXIN SCMH1 TRMT61A EMB ENSG00000239523 TSC22D3 MYL6 MKI67 RNU7-143P RPL26P13 PIMREG AC004839.2 AC011747.2 KCNJ11 ENSG00000231513 HMHB1 NUP58 AC069234.4 MAP3K3 GOLGA4 RUSC2
CELSR2 ATG13 PDE1A SETMAR BLZF1 NIPA2 AC106820.4 PAPOLG FEM1C ANKRD24 C1D BX284668.6 USB1 CCNY AL590787.1 ENSG00000266501 FLNA CDC26 CNN2 SNORA74C-2 ENSG00000259717 ENSG00000280326 AL844908.2 NCSTN PSMG3-AS1
RASD1 ENSG00000232874 ENSG00000260000 LONRF3 NBPF15 CNPPD1 PLEKHH3 SACM1L ENSG00000268510 LINC00662 AC015712.1 ZDHHC8 GPR37 N4BP3 ENSG00000279322 OPA1 PGBD2 RAC1 ZIK1 ZFP2 TDH-AS1 FAM91A1 EVI2A URB1 PEBP4
EPHA3 ENSG00000259433 PIR WHSC1L2P NUDT14 VPS37C JAK3 SLC9D1 ENSG00000233975 ENSG00000251279 ENSG00000254692 CLP1 GABPA MRGBP ZSCAN5A ENSG00000235088 RNF125 SPSB1 LINC02168 IQANK1 CPEB2 MAP7D2 MED13 COQ6 TPK1
CLEC2D S1PR1 ENSG00000279549 H1-5 ENSG00000280215 ZNF670-ZNF695 CHTF8 ENSG00000230530 Z97198.1 ENSG00000176882 AL354707.1 MYOZ3 CWC15 PRKCSH INO80C BZW1 CCDC88C PURB AFF1 LINC01433 AC090527.3 TACO1 METTL2A ZFAND6 ENSG00000256377
TMEM14B-DT TAF4 NHSL2 ZNRF1 AKAP9 AC132872.1 SNX16 ENSG00000243501 MKRN1 ZNF394 GLRX ENSG00000269533 KIF22 IER2 RNF103 MALAT1 PURA FAM120B CCR1 CCDC71L NSMF PIGBOS1 POU2F2 HES1 AL645941.3
TAP2 SURF6 IGSF11 ENSG00000269014 FAM174A-DT RDH10 IDH3A TRAJ12 PHF23 ARHGAP6 IGKC ZNF764 SKA2 CYRIA PTCD2 TERF1 SDF4 MAP3K6 WDR27 RPL21P7 CD27-AS1 ENSG00000254240 PEX26 ETF1 ENSG00000277782
DCAF11 RN7SL473P GXYLT1P5 ARHGAP30 SEC31A ENSG00000271253 RAMAC MARCHF6 SHROOM4 IDH3B ZNF267 NCEH1 ANGPTL6 FN3KRP RBM18 MTFR1L ZBTB12 KCNG3 TMEM59 NXT1 TTC38 GJC1 ZRANB3 PSMC1 AP001046.1
SERGEF CAMTA1 M1AP VSX1 PTBP3 CPS1 AC068389.2 TSPAN15 TTC9-DT AL445645.1 ZKSCAN2 SNAP91 NAA80 ADPRHL1 NRARP ENSG00000272269 AC119396.1 PSD4 ERI3 NLRC5 AKNAD1 GNAI1 BRCA2 ZNF326 HDLBP
MRPL52 SH3PXD2B DUSP6 NAA60 E2F5 UIMC1 MIR760 ENSG00000259953 SLC6A4 AC008543.5 HOXC-AS1 LAMTOR4 SUPT7L CXCL6 SMCR2 RCCD1 CNGA4 HTR6 FBXL6 APOO TREML2 ZFYVE16 NDUFS4 PGAP6 AC073046.1
ENSG00000233487 PRIMPOL BTBD2 PFKFB2 ANKRD10 EDRF1-DT ENSG00000269921 AGO1 TUBGCP6 TOMM70 ENSG00000280916 AC136475.9 NCBP2 ABCA5 ENSG00000272721 HACD2 CCT6A AC007389.5 AOX1 GPIHBP1 MEF2D STS NUP153 CORIN GOLIM4
DORIP1 SFTA1P AC007950.2 LINC01451 SLC39A7 VAMP8 SAMM50 CBX4 SVIL UFSP2 ENSG00000229931 MAZ HLA-DPA1 PHF21A APLP2 RBBP6 ACOX3 ENSG00000262001 BIRC7 RSPRY1 H3P20 ARL5A SYNJ2BP-COX16 WSB1 TEX22
MYO1G NOLC1 HIP1 SPCS3 DEFB130C CISD1 FAM220A SNRPD3 ENSG00000229331 LINC01053 ZYX GSDME CCDC90B RMP64 MRPL32 BLK RNU6ATAC37P LRRC37B RNA5SP493 MAPK13 PPP1CC GTSF1 SNTA1 LOC100130357 MVB12A
VNN2 RN7SKP57 ATP5MGP7 ANAPC7 GALNT7-DT MDH1B ZMYND8 MTTP ENSG00000256827 IL7R TBC1D13 HAR1B AARS2 TSTD3 HDGFL2 RNU6-1262P SF3B3 TPI1P2 Z99774.1 RSPH14 KCND1 ENSG00000260371 ZZEF1 RPS20 EFEMP2
MST1 APTR TRMT13 DLGAP4 NAGLU IFI16 HPN CYSRT1 TMEM263-DT ENSG00000215105 MAN2A2 TMEM87B RDUR ZNF333 POMT1 PAM MIR1915 LAMA3 PLEKHA1 RPS6KA4 SF3B4 UBXN7 ZEB1-AS1 NSMCE4A PIP4K2A
LINC00881 POLRMTP1 DNAJC25-GNG10 VPS36 TRBV29OR9-2 AL355472.2 PKN2 RABEP2 SHPK CHMP7 ANXA9 OPRL1 AC096920.1 TSPAN17 PDE8A ITGA9-AS1 AGO3 ENSG00000272741 SREK1IP1 AC073896.4 TPMT SCRIB SALL2 MALT1 NKD2
LRRC37A6P FLNB UBXN2B ERO1A XYLB MSH5 LINC00908 EEF1AKMT2 KIAA0930 SLC38A2 ENSG00000115239 ATP2B2 ING2 R3HDM1 LDAH MYDGF RAB2A ENSG00000278400 COX7A2 PAAF1 PRRG4 AL031848.2 AP005482.2 EDEM2 RAB3C
GTF3A MIR634 KCTD16 TRIM65 INTS2 C3 RNU2-17P TESK2 LINC02777 ENSG00000255872 AIDA DENND4C RBAK SCAMP1-AS1 ENSG00000280420 ENSG00000272921 ENSG00000250966 CHRM3 HBP1 GBGT1 AC008280.3 CTLA4 TNXB ZBTB17 IPO9-AS1
EPB41L4B HAUS5-DT CPSF2 CLEC7A MCTP1 MSL2 EXOSC7 PHGDH RGL4 CRB3 TMEM39B ENSG00000180803 PGAP3 CPTP ZNF20 BCRP2 RNF31 SRM RFXAP MIR103A2 DCTN2 H2AZ2-DT AL161785.3 SNX33 DAPK1
AL353771.1 ENSG00000275784 PLA2G15 ENSG00000236216 CFAP99 ACE KIF2A H2BC14 ENSG00000259251 VMAC AL023806.1 CYP51A1-AS1 LINC01775 RAB11B AP1G1 ENSG00000279939 LINC02230 PFAS VWA1 HACL2 GAMT CD79B BTG3-AS1 HK2 RABAC1
TIMM21 NECAP2 CISTR CR936218.1 RPP21 STX12 USP2 AC068189.1 GEMIN6 ENSG00000259924 RNU5F-7P TTYH1 MYO1B ENSG00000270872 UBTD2 LMNB1-DT LRRC57 LINC00665 MIR7845 ENSG00000260156 SMNDC1 ENSG00000280187 AL109811.4 ENSG00000273618 TMEM165
NOL7 CHCHD3 TMEM234 CHRNB2 CPAMD8 RTTN ENSG00000235181 AL691403.2 PDHB BCAT2 SLC16A1 ATM FCRL5 BAX TRIM46 ENSG00000277572 TCL1A ENSG00000267990 ERCC6L2 ITGB1BP1 PDCD7 SLCO5A1 GORASP2 RTF1 AL163953.1
GAB3 SMAD2 CXCR4 MRPS27 ENSG00000279956 LOC107985020 RSBN1L MIR6871 NFS1 FBXL12 PRADC1 ALKBH5 SELENOH PRSS16 CCDC82 CORO7 ENSG00000255921 NCBP3 CAST MIR4531 LINC01117 AC012306.2 ENSG00000256591 PAQR3 ENSG00000279075
EEF2 RASSF5 HEXD EMD PEX1 ZNF736 AL021878.2 CTNNB1 C6orf136 GDI1 CAMKK2 UNC13D AC012485.1 PRSS57 ACTR1B AP001619.1 ENSG00000267858 EXOSC4 ISL2 TMEM120A ARMC1 ATP8B4 SP2 RNF6 KLHL12
ENSG00000267681 SPI1 MSC E2F8 VSTM4 ENSG00000267036 NSMCE3 USP43 MOB3A TMT1B ATG101 ASTN2 HVCN1 RN7SL382P C1orf167 TSTD1 STRN4 NFE2 TBXA2R H2BC7 CNOT11 SSX2IP NOC3L AP002856.3 PDE5A
H2BC10 LOC101928881 AMFR TFCP2 EGR2 AC090115.1 RASD2 RHEB PEMT TCTN1 NUDCD3 AC134043.2 RAB11FIP3 SCAMP1 CXCR2 SNORA24B MIR7155 PORCN-DT WNT10A TOLLIP-DT NOL4L MIR3188 MYL5 RNF4 CKB
ATP8B2 CYB561A3 ARHGAP45 AC060234.3 KCNA3 SPATA17 GK5 F3 MRPL48 ADO AFG2A AL035701.1 DYNLT2B AC116036.2 MFSD11 FBXO27 TRMT2A CALY COG2 ENSG00000181222 GNL3L MIR378A ENSG00000268804 ENSG00000279253 CENPK
LYSMD2 SLC25A12 ADH5 AC010761.6 ENSG00000249898 ENSG00000255730 ENSG00000254536 SRSF4 ACTN3 ATXN2L HLA-C PGRMC1 VAV2 AC006238.1 ENSG00000278330 DYNC2H1 NCKAP1L ENSG00000260519 ENSG00000255330 ZNF571 TLDC2 ENSG00000267322 PXK WDR11 GAREM1
AAR2 CCDC18 TBCA RHPN1 POLR1HASP TSPAN13 TIGD4 MBOAT7 LINC02614 ITGA5 AP003501.1 LGALS9C USP38 AGPAT3 ENSG00000125514 SAP30 SLC12A9 ATP1A1-AS1 PRXL2B PRMT9 OXCT1 ZFP64 SBF2-AS1 ENSG00000273674 RPL7A
MARCO ETFRF1P1 C21orf58 ENSG00000260657 ENSG00000170409 ADIPOR1 CATSPERG AC023389.1 ATRAID CDCA3 SEMA6A ENSG00000253695 ZDHHC13 FRAT2 C1orf74 ZBTB44 AXL AIFM2 SNX30-DT PRKAB1-AS1 ARAP2-AS1 NANOS1 UQCC5 CEP120 GATAD2B
CEMP1 CIMIP4 KHK LURAP1 MICB NOP9 ENSG00000280893 ENSG00000259632 ENSG00000267239 EFCAB11 CNGA1 MIR1470 IL6ST-DT STX7 TSNAX-DISC1 KIF18A SCAF4 PTGS1 LOC100287808 AC006581.1 LOC100996660 PNPT1 TIAL1 SDHD KNCN
PDGFD FOXP1 PHLPP1 EPCIP-AS1 ENSG00000264488 ENSG00000258881 ENSG00000244361 ENSG00000257476 NPY KANK3 ZNF599 ANGEL1 ZNF574 UBE2L5 HSP90AA1 EYA3 AL662844.4 AKAP17A LRRC43 TRAPPC6B KHDC1 RIDA ENSG00000273904 DSG2 AFAP1
STAC3 GRAMD2A ENSG00000259475 TMEM170B SMIM10L1 PPP3R1 LOC100128059 MPZ FBXO42 BLOC1S5-TXNDC5 AC005920.4 ENSG00000214265 MATN1 STAM-DT TBC1D24 NAV1 UCK1 PGLYRP4 GABPB1 ZFP28-DT FASTKD3 MVK DENND6A KANSL2 HOOK1
LINC02236 HIVEP2 ZNF662 LIMK2 TAMALIN MOK ENSG00000259925 CXXC1 AC008035.1 PET100 ABCB7 CARHSP1-DT AL513211.1 AC003102.1 GFI1B AMZ2 ATP23 ELL3 SSH1 CLEC4A MIR17HG UTP18 NT5C3B AP005329.3 ARF1
KASH5 SLC37A2 SPON2 AC025048.1 ENSG00000275406 ENSG00000170919 PHLDB1 ENSG00000228323 LOC730668 RBMS1 MIR486-2 LINC01607 ZWILCH EGOT CCL3 DCTN6 MIR4287 ZNF341-AS1 ENSG00000277511 WDR5B-DT DCPS CKAP2-DT ABHD17B DPY19L2P3 APH1A
LTO1 ORAI3 HS1BP3 EXOSC2 C12orf60 LINC02174 AC068196.1 PPFIBP1 EPHX2 ZNF792 TMCO4 CCNA2 SASS6 HRH2 MIR141 PHACTR3 ENSG00000250115 ATMIN ZFAND3-DT TRAF5 RASSF1 MTMR14 YWHAQP7 BROX PIK3CD-AS2
ENSG00000251537 SIRPB1 PPP1R3E STK33 KDM5B LINC01805 LOC124905119 CHST2 MAP7D3 DMAC2L LOC124903667 IPMK AC073842.2 AC010205.1 SH3PXD2A-AS1 FAM9B CKS2 ZNF623 THUMPD3-AS1 LCN15 GOLGA7B ZBTB35 TTLL5 BATF3 INSL6
TM4SF19-AS1 NCOA6 RIC1 RITA1 MIR4706 NACC2 PRPF19 ZNF839 PSMD7-DT ZNF407 CACNA1A ADCK2 RAMP1 CEP85 MCU C3orf86P ENSG00000279340 MAGI2 EFNB2 ORMDL3 BAZ2B DNMT3B ASB8 PHF8 UBE2E2-DT
ZNF19 FUNDC2 SPMIP3 SUSD4 MPP1 PCGF3 PPP2R5B POFUT2 PRKAR1B CHCT1 ATP6V1G1 GOLGB1 ADIPOR2 AP005131.2 DOK2 HSD17B6 SFT2D2 BEND6 RNY4P37 DLEC1 CYB561D1 CETN3 SLC36A1 QDPR C1RL
SH3YL1 ICE2 HAPSTR1 USP32 ZNF592 ENSG00000198454 CUL3 NCAPG FABP6 AC008738.1 CFAP68 ENSG00000260479 KIF5B TRIM11 RAB3GAP2 XPO4 B4GALT2 CBLL1 OPTN ENSG00000279689 TMX3 UBR7 NDUFAF4 SDAD1 CTXN1
SLC39A10 C2CD2L ELOA HSD11B1-AS1 C12orf76 THUMPD1 ADCY1 HSF1 EEF1A2 GRPEL2 PAFAH1B1 AC016687.2 ACAA1 TMEM71 CSTA LONP1 MIR5194 CHD1L UCHL1-DT PTPRC UNC13B MIR4309 SLX4 RARA CHAC1
ENSG00000272170 TM9SF3 ENSG00000257052 AL136368.1 SCFD2 MIR885 ENSG00000236153 SLC17A9 CDC6 RN7SKP181 ENSG00000227959 WDFY4 PRRT3 FDFT1 AL513327.3 ZC3H6 ANAPC4 TBL1X GLCCI1 SUGP1 SMO HK1 SSH2 BID WWC1
ZNF25 INTS11 HSDL2 U2AF2 GCC2 RANBP2 LAMB3 CRACDL ANKRD33BP1 RCAN1 RETN NAXD NPW CHFR TGIF1 CYTOR ETFDH TMEM106C FKBP4 CRAMP1 CCR7 MRPL55 KRAS WDR90 CDKN1A
ANKRD40 RNF44 PTPRE CRYM AGL RNY4P27 TMEM267 CRYGS SLBP SLC2A9 TSPYL1 PAQR7 TNF KIF13A TRUB2 CD96 ATG14 ENSG00000223282 CDON PTGIR COX14 PHF3 TEX14BP PPP1R8 AP001160.3
VPS13A-AS1 PIK3R6 ENSG00000269038 RFX1 SCOC RALYL RAG1 NR2F1 POLG-DT AL357673.2 MBTPS1 ZNF878 ENSG00000272662 ENSG00000277142 ZBTB7C DENND1B ABHD4 RLIM HEXB AL449266.1 IGLV3-25 ENSG00000273015 SPPL2A HNRNPA1P19 TXNDC15
RSPH6A SNRPC AL358781.1 RNU2-4P ARG2 ENSG00000238166 CCDC63 FZR1 AC034102.6 GOLGA8A NAGK DENND4A SEMA4A PAWR ENSG00000237753 OCEL1 PLAC9 ZBTB3 ENSG00000255508 PRH1 NKAIN4 PRKCZ-DT ENSG00000203441 CUL4B PLK3
HOXC9 CYP26A1 DIAPH1-AS1 S100PBP RTEL1-TNFRSF6B ENSG00000256196 VRK3 ZSCAN21 PALB2 EIF4H ENSG00000233203 AC009065.7 ACSL4 CACTIN-AS1 TOP1MT TSFM SORBS1 ADAMTS7P1 RELT LINC01206 ZFYVE19 CPNE2 ENSG00000232983 MTDH MIR4513
CHMP1A ENSG00000279946 SQSTM1 ZNF318 ADGRE1 SWI5 APBA1 GRK2 MTCO3P12 IGKV3D-11 ZNF678 ETV3 TRIP6 MIR4521 USP50 WDR87 AC004263.1 SNPH C1orf122 CDK20 STXBP5 NXPH4 MCMBP YRDC LHX6
ENSG00000280232 AL008635.1 MCM8 NFAT5 SMG6 AC078802.1 P4HB EIF6 LDHB ZNF136 MAN2A1 SAMSN1 D2HGDH ZNHIT1 DPP6 ENSG00000280160 RASAL2-AS1 ENSG00000256206 ENSG00000278013 NRSN2 TMEM70 ENSG00000204003 ATF7-NPFF AC136475.7 SCAMP3
MED8 ARHGAP23 MDGA1 VARS2 SGMS1 ATP6V1B2 ENSG00000224407 AC020612.3 AL049840.5 GLMP POLR2J4 LRRC37A15P SLC35F2 MRPL39 NOX3 PPP4R2P5 RHOBTB2 MIR3936HG PIP4K2B EBPL USP46-DT SHFL RASGRP1 GTF2F2P2 OSBPL10-AS1
NFE2L3 FAM111A RGL1 CCER2 MTRF1L RNU4-17P FHL1 RPL23 BUB1B ZNF691 RUSC1-AS1 ENSG00000279446 ENSG00000234816 UNC5B AC093484.2 CRYZL1 LOC124900246 NPDC1 TGM7 URB2 XRN1 UBL3 HYCC1 AC126768.2 AL162311.3
RSPO2 NFRKB THEMIS TRAJ59 ZSCAN23 UBALD2 TGFBR1 ENSG00000266865 GRWD1 IL17RA NR1H3 ZSWIM8 FOXO4 DNAJC4 FGF8 ENSG00000206120 FBXL9P ZNF426 SUPT6H TMEM69 AC007292.2 TMEM250 GPBP1 ANKRD19P RIOK2
TREM1 ZNF589 ENSG00000225727 ELMO3 KLK1 CCS MRPL13 ATF1 MIR3663HG ANKRD17 OBSCN TRMT1 ACY1 ANAPC1 SLC66A2 LINC03008 PPEF1 CTNNBL1 LINC02757 GAA CLDN16 CORO2A N4BP2L1 SLC12A2 BTG3
MFF-DT ATG2A CRY1 MED16 MYL12A SPON1 PPM1G ATOH1 MPO AC098850.2 ZNF334 MGRN1 NARS1 AC015813.4 FBXO15 ABHD11 ENSG00000254799 PPP2R5E SBNO1-AS1 SNORD1C KCNK3 AL354892.1 AC008641.1 ZSCAN18 GUSBP5
CAD BORCS8 PDIA6 LINC02724 PIK3R3 ARV1 IGLV5-48 SYS1-DBNDD2 NAA35 THAP8 LINC03146 Y_RNA TIMM23 PYGB AC005789.1 INPP5F ENSG00000236519 SEPTIN7P9 ERC1 CHD4 ZNF688 ZSWIM1 CASP7 ATIC HENMT1
ENSG00000280167 SPATS2 SH3BP5 CENPU BRWD1 CAMK2D FAM107A AC131934.1 MTMR4 INTS6L KLHDC3 TRIM26 AL645941.1 APH1B MTSS1 KCNMB3 LINC00856 ENSG00000230289 FBXO25 TRMT5 BOD1L1 LINC02218 SPTBN4 C1orf21-DT HAX1
RBFOX3 SYNGR3 MPG SLC38A9 VAMP2 HSPA5-DT GALNT10 CCDC157 PRELID3B PXN CBX3P2 REM2 PXYLP1 CYLD SLC48A1 UBR3 ARSI AC093915.1 CCDC116 ENSG00000217805 AC100778.2 ATP6V0D1 CPLANE2 RASAL2 ALDH9A1
FDPSP9 AQP6 MBL1P ENSG00000254286 TPBG ASCC3 SKAP2 SMIM29 MYH11 ZFYVE9 NFKBIE ENSG00000279708 BTD NELFB LINC01409 ZFP36L2 NEK9 GRAMD1B TMEM14A C4orf33 PCCB METRN CDH15 PTGES3L DLG4
AL353708.3 ST8SIA4 ENSG00000276958 ENSG00000254779 AL590714.1 AL669970.2 ZNF414 LACC1 OXLD1 ZNF195 VDAC2 LINC02482 PYCARD CENPV ATP6V0A2 TSC2 ZNF697 ENSG00000263307 CBX5 CDC14B AC010325.2 TULP3 RN7SL346P MBOAT1 ABCA13
NDUFB4P8 CHCHD4 SELPLG ABHD3 ILF3-DT RAB5C CRYZ OSGEP SNHG33 TSEN2 CD200 HSD11B2 ARHGAP31-AS1 FAM9C APOBEC3G AL359711.2 LINC02292 AANAT NKTR QPCTL MNMIP1 LOC124904411 ZNF559-ZNF177 ZNF709 BLNK
ENSG00000269800 PNRC1-DT NDUFA6-DT CD48 AC131235.3 NUDT5 RNASE3 H2BC21 CLDND2 ABCB8 ENSG00000217801 AC025766.1 TRIM28 AHCY FUBP3 TMX2-CTNND1 OSTCP2 RN7SKP114 NAA30 NARF SNRNP200 UGDH KHDRBS2 TASL MFF
ACP5 MAT2A PPP1R12A-AS1 RPL21P43 ENSG00000245526 AJM1 ENSG00000281938 RPL5P14 RPL13P5 MTERF4 PTP4A1 NFX1 MLECP1 TRIM4 USP18 RPL10 USP6NL-AS1 GRIA1 TANGO2 RBBP7 ENSG00000249673 KAT8 MCTP2 MIR6068 AC233992.3
AL117332.1 ENSG00000278041 CCDC25 MOSPD1 PANK2 LSG1 MT-ND5 PDE1B GUSB GNPAT ZFAS1 RASAL1 WDR35 STMND1 TRNP1 MIR933 HAUS8 CD9 CHD8 ENSG00000178882 AC015849.2 SP7 CCNC RPS8 C19orf38
AC121761.2 NREP GPR151 PSMD12 FOXO3 CHCHD7 GALNT9 ZNF717 HMGB3P4 RPL32 CYP3A51P ENSG00000261496 POLE3 TMEM177 PTPRK TMEM132A DCAF4 ENSG00000264031 ENSG00000244573 NAPRT DDAH2 C9orf72 KIDINS220 VMA22 RPS28
GRIN2A MAP3K1 ADAMTS14 ENSG00000272762 CTTNBP2 ENSG00000234036 REXO4 HERC3 SMG9 QSOX1 AC048341.2 LOC124902013 ENSG00000230526 DDIT4 RELB HNRNPC ZNF384 LBH TAT-AS1 ZNF596 GLG1 LYSMD3 FLOT2 ZNF718 CANX
CUEDC1 KRT7 SURF2 ENSG00000251484 FBXO21 RBM4 MAN1B1-DT GAD1 LAMTOR2 CDIPT CMIP CEBPD RBM8A AC003685.1 AL096828.3 RASSF3-AS1 ENSG00000253477 STK35 IL12RB2 DFFA Vault-3 CDK18 MGAT4EP TYW3 HCG20
CLIP1 ENSG00000251131 TAX1BP1 SCML2 LOC124904535 RGS3 IGLV7-43 SF3A3 KLHL20 FAM227B ENSG00000260806 ZNF627 ATP5ME MYH9-DT LRP5L OGFR STRBP MRPL58 AC073957.1 AC142472.1 GZMA SPESP1 EBLN2 MIR4522 CSTB
THAP9-AS1 LIMK1 TZMP1 DDX20 ENSG00000272277 RRP12 NAMPT BTBD6 ENSG00000237249 THEM6 DSTYK RPL39 ENSG00000157306 PGRMC2 SNHG17 NASP LGALS8 INKA2-AS1 DVL1 NSUN3 RASGEF1B RNU6-7 EFCAB6-DT MAPK12 THOC1
PSMD12P1 ENSG00000214593 GPR18 MT-RNR1 TMEM178A ATAD5 ENSG00000111780 GPATCH2L SEZ6 KPNA4 HTATIP2 LOC124900449 ENSG00000255139 FAM149B1 FAM13B PPP1R21 ST14 LAD1 FKBP8 URI1 ENSG00000278952 PI4KB PYM1 RANBP17 HELLS
HNRNPD HNRNPUL1 LRRTM1 ATRN ZPR1 ENSG00000235988 CBFA2T3 ENSG00000233547 SLC16A5 PITX3 NIBAN1 GPATCH4 TP53BP2 ALDH1B1 LINC01483 ENSG00000283208 UBE2S CHM KLHL35 RNF126 EXTL2 PLAU MIR4418 FBLN2 HM13-AS1
AP000345.2 NCAPH2 ENSG00000281039 GDPD1 DNAJC7 XPO6 SNHG11 CANT1 FRG1HP ZNF101 AIRIM NAA40 ADSS2 NIPSNAP2 MBD3L1 LEPR GRB10 MIR4746 NRAV HSP90AB1 ENSG00000237436 FAU SMIM13 LOC101927687 ENSG00000176933
ENSG00000205464 TRAJ50 MGLL C3orf18 SLC26A2 ENSG00000182814 GPR199P RP2 ANKRD12 ENSG00000246115 RER1 ICAM3 LOC100128655 ECHS1 LOC375196 SNX13 SDCBP2 LINC01686 HSDL1 TMEM179 AC044849.1 PIK3IP1 AC010336.1 ANO7 ENSG00000272192
ZNF837 ABCE1 DGKZ MORC3 DMP1-AS1 RRP1B POLDIP3 NEDD1 PLGRKT ACTR6 BRIP1 LINC02412 RAD54B AP000757.2 USP13 NMRAL1 PUS10 CCDC78 AC018761.4 POGK IFT54 PDIA5 NFASC HLA-DQB1 SDC4
FBXO6 G2E3 SLC7A4 TMEM120B MIR3667HG LRRC42 PLEKHJ1 ENSG00000218672 RPS19BP1 CENPC TAPBPL PHB1 MNT ENSG00000233396 ANKHD1-EIF4EBP3 DRC8 ZFP3-DT LSR CYP4F36P UBE2V1P4 LOC124900268 INKA2 PPP4R3A ABRAXAS1 KNTC1
PAG1 MGST2 ENSG00000226386 ISCU ENSG00000242735 ANPEP AP000347.2 CWC22 EAF2 IFNWP19 ANKMY2 TNFSF14 NDRG3 AC009812.1 UTP14A BX890604.1 LCDR ZBTB24 STAMBPL1 RNF38 MT-CO1 PLXND1 BOLA1 OARD1 TOX2
AC093865.1 ENSG00000230284 ZFP28 DHX29 PLAAT5 GPAM LOC124904631 ENSG00000233639 ATP2B1 ENSG00000279673 EFNA5 C7orf25 XRCC3 ENSG00000213904 ENSG00000255054 PTCRA MIR6892 EIF2S3B SPX SNORD104 GNMT SLC3A2 MOCS2-DT PRICKLE1 CLDND1
PEX11G FAM217B SLC45A2 RGS14 SOAT1 MAFF PARS2 ENSG00000267986 AC127024.2 CRLS1 CISD3 COMMD2 PARVA AC010463.3 UBE2V1 ZNF513 ENSG00000272259 AC008764.6 CNOT3 KLHDC4 BRI3 ILKAP AC008763.1 RNVU1-19 CACFD1
CYB5R5 RANBP6 AURKA CASC11 ZC3H7A LOC124901499 KLF10 KLF13 ENSG00000273472 ERLIN2 UGDH-AS1 MIR5195 SENP2 ENSG00000267140 LETM1 AC090617.1 FGD6 CA5B RND2 TEX264 GLI1 PRXL2A SLC25A13 TRIM25 ZNF490
PNPO PRR14L ENSG00000283355 RAP1GAP2 PKMYT1 KIF1B SMCHD1 MAGOH TMEM256 DOCK2 FNDC1 LINC00847 PITPNA AL359397.1 CHMP1B THUMPD2 KNL1 CDNF ENSG00000179141 CDK6-AS1 HPCA ENSG00000272205 DMXL2 PFDN1P2 WWOX
OCSTAMP GDPGP1 LINC01558 POP5 IBA57-DT C1R AL139807.1 YTHDF2 RACK1 SNORA16A RFT1 NKX6-3 RABEP1 LRRC20 PRKRIP1 CBR4 ENSG00000229388 TIPIN RABL3 TMEM101 TSC22D1-AS1 ENSG00000253817 HSD17B1 TMEM205 PGP
HOOK3 ENSG00000276229 PBLD CLUL1 IGKV4-1 KRR1 ZNF485 GPR179 GIGYF2 GORAB AC018553.2 FAM174B TTC21B STRA6 SLC44A1 LOC100130612 ENSG00000245552 SEPTIN9-DT ENSG00000242444 DYNLT2 FAHD1 COX7B SIN3B ENSG00000272931 AC007686.3
ANKRD36 IMP4 MED18 CDC73 TRIM24 AF111169.2 FGD4 SH3TC1 METTL9 MARCHF6-DT ENSG00000250061 NDUFA3 DHRS11 CXCL12 B4GALNT1 ZNF324 ENSG00000272994 HUNK GCNT1 MRPL11 RPL10AP4 CTNNAL1 AC243960.3 AL136309.4 MIR2114
AC005391.1 ENSG00000250159 CATSPER2P1 SOCS2 MAPK3 SPATA13 OR2H4P RSL1D1 MAPKAPK3 ENSG00000270876 ACVR2B-AS1 PBK MIR3178 SIRT5 DACT3-AS1 CDS2 SLFN11 NUP43 CKAP2 COASY IGF2BP2 NCBP2AS2 AC092120.1 LOC101926956 ENSG00000254973
RBM39 PRDM8 DYNLL1 FSTL4 LRATD2 JUNB MIR3680-1 NPIPB2 SMARCE1 GALE ZXDC ENSG00000258325 MSI2 NKRF TRIM23 CC2D1A PLD3 SDHAP3 BIRC6 RPSA APEX2 ARNT2 CLASP1 ZNF44 ENSG00000279368
FGF2 ENSG00000263370 AC090164.3 ENSG00000253666 ENSG00000283411 ECT2 MIR210 RF02164 KPNB1-DT SEC61G-DT ACKR5 EIF2AK1 TRBV30 SLC20A2 ENSG00000162840 ETHE1 YIF1B CES5A CORO1C NOM1 AC008395.1 TANGO6 ENSG00000265451 BRF1 AC104116.1
YOD1 ZNF511-PRAP1 IGKV3-20 AL049840.4 CCDC13 KLKP1 RNVU1-22 DNPEP SLC4A2 NOL12 LOC101928937 ZNF891 CCN1 CDKL3 ORMDL1 ENSG00000258924 PPFIA1 ADAMTSL5 RAB11FIP1 ATG5 GTF3C3 UPB1 TMEM64 AC138466.1 LOC122526780
RSPH3 CTTN MARK4 TMT1A P2RX1 ENSG00000254010 MIR3155A CDK5RAP2 MIR142HG APIP SDHAF3 CDH17 ANKEF1 AC068205.2 MARCHF3 AC128709.1 ZBED11 GRK6 TFPI TTLL13 MAST4 MIR600HG GPR17 ST7-OT4 ENSG00000250727
ANKDD1A ZMIZ2 HMOX1 ARMCX4 CACNB4 WDR47 METAP1 SPNS3 PRMT2IP PLPPR3 ENSG00000226067 RAB15 TUBG2 LOC105371079 ZNF296 DHFR MRPL24 COQ5 ACTN4 ENSG00000230690 ENSG00000228043 ENOPH1 ZDHHC7 HEBP1 MIR130AHG
HNRNPAB MRPL51 GPR108 MMADHC GLRX2 PNRC2 TTC31 YWHAQ NPRL2 MTA1 STX1A TCAF1 TMEM254 ATL2 FABP5 PTPN1 MSGN1 CAPN15 ENSG00000273004 PSMD11 ARHGAP31 EAF1 ENSG00000269749 TARS1 ENSG00000206417
TNFRSF17 ZNF692-DT COX5B PRLR CMBL ENSG00000232098 ENSG00000172974 LTBP2 AKAP1 ZNF233 SLC16A2 SIPA1L3 NDUFB8 ENSG00000204584 AC092068.1 ENSG00000241695 ENSG00000216439 TM2D2 AC020743.2 TMEM258 ARID4A XTBD1 ABCA11P ENSG00000186369 EHD3
PMPCB IFT22 BRAF SUCLG1 KDM6B AL449423.1 NPEPPS YIPF3 IL17RE VMA21 USP35 GJB2 MLXIP MS4A14 IRX5 LOC100130587 ENSG00000249881 ENSG00000269145 SMIM15 GSTA4 KATNBL1 MSMO1 NAT10 DCUN1D2 GRK3-AS1
LINC02090 DPY19L2P2 ABR OR10AA1P FBF1 BIN3 C19orf47 ANKRD30B STX18 LRP4-AS1 CHI3L1 AL450267.1 AC006547.2 TSC22D2 MICU3 GPBP1L1 IFT46 ENSG00000276494 SKIL AC006026.3 FIRRE NPPC TUBA1A P4HA3 ZNF83
APC ABCG1 CXCR1 ENSG00000257489 LINC02377 DUS4L UNC119 FER AMT SUSD6 DCAKD CD59 MGAT4A ULBP1 IRAK1 SMPD3 MAP7D1 TENT5A AC112693.3 JOSD1 SON ENSG00000259747 ENSG00000270316 KNDC1 ENSG00000267740
SPG21 RBM25 AL365295.1 BIK AL138762.1 SGO1 BTBD19 MEF2C-AS1 ENSG00000274075 SRP68 SKIC8 MIR4435-2HG SNRPD2 APOL4 PACS2 RPL23AP79 ZFP62 PDE4A RNY3P11 ENSG00000281620 IDE ARHGAP29 ZNF844 ENPP5 NHLRC2
ARGLU1 URGCP-MRPS24 MIA3 AC009133.2 AC021549.1 APBB1 LOC105371062 PFKP MICOS13 MAP2K4 AC135048.3 CYB5R2 ENSG00000258230 ENSG00000270761 RNU6-925P AC104819.3 SLC22A4 KDELR2 H2AC4 NT5C3A RPL23A AKT1S1 SLC35A2 SYT7 ENSG00000204685
SDS NDUFV2 CREB1 EVPLL ATP6AP2 LOC124903031 ENSG00000269968 CACNB1 MIR182 CISD2 MIR128-1 CRHR2 PRDM15 ENSG00000250692 NDUFB11 TIA1 ABHD6 ENSG00000272086 ZNF271P TTC28-AS1 ZNF23 ATP5F1D CNOT6L GDPD5 IFFO1
ENSG00000231856 ENSG00000231294 OXER1 LOC100996437 LINC01089 CCL17 CNOT12 MORC2-AS1 FNDC3A RNU6-893P MIR3907 PI16 VPS18 RNA5S6 SLC9C2 DDHD1 AC018755.1 RAB22A TAF4B ENSG00000232104 GAS5 AL160291.1 ENTPD7 POLR3K FAM167A-AS1
TMC5-AS1 CABP1-DT ENSG00000268575 ZNF774 CLIC3 C5orf34 AC011498.3 GYS1 LOC124900339 CARD8 ENSG00000267980 YWHAZ AC145207.1 AP4B1 BCORL1 CYSTM1 HLA-DMB CIAPIN1 CSRNP1 SNX1 AC027644.3 GPR107 ENSG00000258404 CCDC125 ENSG00000175779
SPART-AS1 MRPS30 CDK14 KBTBD11 RPL8 TMEM263 DDX51 TCFL5 TMEM115 ZNF652 TXNDC9 NHSL3 GTPBP2 ARL6IP5 SQLE LOC105371129 TGFBR3L AL732314.6 PSMD1 IGLV3-16 PIP5KL1 ENSG00000273269 LINC02540 TPGS2 CBR3-AS1
CLASP2 AC008735.2 LINC03021 RNU6-643P PIK3C3 ENSG00000279431 PTRHD1 GPATCH11 KDR SEC63 MSH2 PPP2R2C LGALS9 ARMH1 CCDC110 CIAO1 AC040914.1 ENSG00000182057 AC022726.2 CACTIN CLDN12 RPL19P14 ITM2BP1 CD99 CBX7
SSPOP KLHL36 TMEM260 MED7 LINC02392 TXLNB HDAC11 SGF29 NR1I2 ENSG00000238058 SAMTOR AC103952.1 ZFP3 RGS9BP GET3 NFIL3 OGFOD2 AC008507.2 ZER1 GPR132 FAM222A-AS1 JUP TADA2B SLC39A4 AC110769.2
EIF3L DDX47 FBXO2 PLEC NBDY IRGQ SGCE BMP7 ENSG00000238018 AGPAT1 TXLNA TBC1D16 ERF CATSPERD ZNF408 ARCN1 MYCBPAP VAPA ADAM28 KDSR ENSG00000214796 PUS3 SVIP AC055716.3 SOCS3
ENSG00000266728 AC087289.5 AUNIP ENSG00000255992 AC026691.1 AC005332.4 DHH-AS1 MAVS PELP1-DT NOXO1 SANBR RNVU1-21 SYVN1 ENSG00000256007 SLC10A3 NEK3 ENSG00000260678 MMUT FBXL3 ART1 AL132857.1 SCARB1 FAM151B BATF2 ENSG00000237301
AC108134.2 UBE2G2 PAIP1 EMG1 MSL3P1 ERG CXADR COX5A RFC4 CPEB2-DT HOXB5 ENSG00000259348 AC134682.1 VSIR TBC1D1 RN7SL692P TMEM245 NME2 HIPK2 AOX2P CREBZF ZNF221 UBA6-DT CSE1L-DT RPLP0P10
ENSG00000223935 TTC39B TRMT6 PSCA Z94721.1 ENSG00000272438 AC024267.3 ENSG00000235084 LMAN1 APBB3 LRP12 RPLP2P4 AAMDC R3HDM2-DT SNRPA CEP135 SLAMF7 HHEX ENSG00000279775 LYRM1 CCDC38 MIR3150BHG PREPL GFOD3P TRIP10
CYCS NAPA ENSG00000229744 DGAT2 RO60 MT-TL1 KIAA1958 NQO1 KRABD2 AC084864.1 DNAAF9 NPFFR1 CCDC191 SYNE4 FASN OXT TRIM47 MAP3K20 DPP3 ENSG00000231533 PMS2P4 LINC02909 ARF3 C12orf75 NOP10

Factor: TCF3 (transcription factor 3)
